Organism: Danio rerio
Source: FishEnrichr library GO Molecular Function 2018
Set type: genes annotated to a Gene Ontology molecular function

Genes (105):
abl1, abl2, alk, baz1b, blk, btk, csf1ra, csf1rb, csk, ddr1, ddr2a, ddr2b, ddr2l, egfra, ek1, epha2a, epha2b, epha3, epha4a, epha4b, epha4l, epha6, epha7, epha8, ephb1,
ephb2a, ephb2b, ephb3, ephb3a, ephb4a, ephb4b, ephb6, erbb2, erbb3a, erbb3b, erbb4a, erbb4b, fer, fes, fgfr1a, fgfr1b, fgfr2, fgfr3, fgfr4, flt1, flt3, flt4, frk, fyna, fynb,
hck, igf1ra, igf1rb, insra, insrb, itk, kdr, kdrl, kita, kitb, lck, lmtk2, LOC100329589, ltk, lyn, matk, melk, mertka, met, mst1ra, mst1rb, musk, ntrk1, ntrk2a, ntrk2b,
ntrk3a, ntrk3b, pdgfra, ptk2ab, ptk2ba, ptk2bb, ptk6a, ptk6b, ret, ror1, ror2, ros1, ryk, si:ch211-167j9, si:ch73-206d17, si:ch73-340m8, si:ch73-40a2, sla1a, src, srms, tec, tek, tie1, tnk1, tnk2a,
tnk2b, tyro3, wee2, yes1, yrk

Gene set: protein tyrosine kinase activity (GO:0004713)
